microRNA set: LARP1
Species: Homo sapiens
Database: miEAA, miRTarBase mature

microRNAs (133):
- hsa-let-7a-5p
- hsa-let-7b-5p
- hsa-let-7f-5p
- hsa-miR-1207-5p
- hsa-miR-1226-5p
- hsa-miR-124-3p
- hsa-miR-1277-5p
- hsa-miR-128-3p
- hsa-miR-129-1-3p
- hsa-miR-129-2-3p
- hsa-miR-1301-3p
- hsa-miR-1343-3p
- hsa-miR-1343-5p
- hsa-miR-140-5p
- hsa-miR-16-5p
- hsa-miR-17-5p
- hsa-miR-183-5p
- hsa-miR-190a-3p
- hsa-miR-1914-3p
- hsa-miR-210-5p
- hsa-miR-24-1-5p
- hsa-miR-24-2-5p
- hsa-miR-2467-3p
- hsa-miR-26a-5p
- hsa-miR-26b-5p
- hsa-miR-296-3p
- hsa-miR-3074-5p
- hsa-miR-30a-5p
- hsa-miR-30b-5p
- hsa-miR-30c-5p
- hsa-miR-30d-5p
- hsa-miR-30e-5p
- hsa-miR-3124-3p
- hsa-miR-3144-5p
- hsa-miR-3158-5p
- hsa-miR-3163
- hsa-miR-3184-5p
- hsa-miR-3191-3p
- hsa-miR-34a-5p
- hsa-miR-3609
- hsa-miR-3611
- hsa-miR-3616-5p
- hsa-miR-3678-3p
- hsa-miR-374a-5p
- hsa-miR-3924
- hsa-miR-410-3p
- hsa-miR-423-5p
- hsa-miR-4278
- hsa-miR-4446-3p
- hsa-miR-4446-5p
- hsa-miR-4490
- hsa-miR-4495
- hsa-miR-4651
- hsa-miR-4652-5p
- hsa-miR-4661-5p
- hsa-miR-4687-5p
- hsa-miR-4699-5p
- hsa-miR-4716-3p
- hsa-miR-4722-5p
- hsa-miR-4723-5p
- hsa-miR-4763-3p
- hsa-miR-4765
- hsa-miR-4795-5p
- hsa-miR-484
- hsa-miR-488-5p
- hsa-miR-491-5p
- hsa-miR-5011-5p
- hsa-miR-503-5p
- hsa-miR-5047
- hsa-miR-5194
- hsa-miR-548a-3p
- hsa-miR-548ah-5p
- hsa-miR-548ar-3p
- hsa-miR-548az-3p
- hsa-miR-548c-3p
- hsa-miR-548e-3p
- hsa-miR-548e-5p
- hsa-miR-548f-3p
- hsa-miR-5582-3p
- hsa-miR-5586-3p
- hsa-miR-5698
- hsa-miR-573
- hsa-miR-606
- hsa-miR-608
- hsa-miR-6081
- hsa-miR-6132
- hsa-miR-615-3p
- hsa-miR-6165
- hsa-miR-642a-5p
- hsa-miR-655-5p
- hsa-miR-6721-5p
- hsa-miR-6734-5p
- hsa-miR-6738-5p
- hsa-miR-6740-3p
- hsa-miR-6753-5p
- hsa-miR-6756-5p
- hsa-miR-6766-5p
- hsa-miR-6779-3p
- hsa-miR-6782-5p
- hsa-miR-6783-3p
- hsa-miR-6789-5p
- hsa-miR-6794-5p
- hsa-miR-6810-5p
- hsa-miR-6817-3p
- hsa-miR-6819-3p
- hsa-miR-6823-5p
- hsa-miR-6824-5p
- hsa-miR-6829-5p
- hsa-miR-6830-3p
- hsa-miR-6834-5p
- hsa-miR-6836-5p
- hsa-miR-6860
- hsa-miR-6870-5p
- hsa-miR-6873-3p
- hsa-miR-6877-3p
- hsa-miR-6895-3p
- hsa-miR-7110-3p
- hsa-miR-7111-5p
- hsa-miR-7112-5p
- hsa-miR-7152-5p
- hsa-miR-7156-3p
- hsa-miR-744-5p
- hsa-miR-759
- hsa-miR-7844-5p
- hsa-miR-7976
- hsa-miR-8062
- hsa-miR-874-5p
- hsa-miR-877-3p
- hsa-miR-877-5p
- hsa-miR-92a-2-5p
- hsa-miR-92a-3p
- hsa-miR-92b-5p
- hsa-miR-939-5p
